Gene set: PMC4515393 F1
Species: Homo sapiens
Database: Enrichr library PFOCR Pathways 2023
Study: PMC4515393
Set type: genes read from a pathway figure of a published paper
Resource: https://pfocr.wikipathways.org/

Genes (9):
- SMS (spermine synthase)
- CERS4 (ceramide synthase 4)
- CERS3 (ceramide synthase 3)
- SMS-PS
- DES (desmin)
- CERS2 (ceramide synthase 2)
- CERS5 (ceramide synthase 5)
- CERS6 (ceramide synthase 6)
- CERS1 (ceramide synthase 1)
